Organism: Rattus norvegicus
Source: Rat Genome Database disease ontology annotations
Evidence codes: IDA direct assay; ISO sequence orthology

Genes annotated directly (16):
- Fa2h (fatty acid 2-hydroxylase): ISO from ClinVar PMID:25741868
- Kif1a (kinesin family member 1A): ISO from ClinVar PMID:25265257
- Basp1 (brain abundant, membrane attached signal protein 1): ISO from ClinVar
- Nus1 (NUS1 dehydrodolichyl diphosphate synthase subunit): ISO from ClinVar PMID:25741868
- Camk2b (calcium/calmodulin-dependent protein kinase II beta): ISO from ClinVar
- Ngf (nerve growth factor): ISO PMID:23301927 | treatment, IDA PMID:22220508
- Pitx2 (paired-like homeodomain 2): ISO from ClinVar PMID:28492532
- Reln (reelin): ISO from ClinVar PMID:25741868
- Alg1 (ALG1, chitobiosyldiphosphodolichol beta-mannosyltransferase): ISO from ClinVar PMID:17576681
- Ebf3 (EBF transcription factor 3): ISO from ClinVar PMID:28017373
- Col6a1 (collagen type VI alpha 1 chain): ISO from ClinVar PMID:25741868
- Zfp469 (zinc finger protein 469): ISO from ClinVar PMID:25741868
- Chrm2 (cholinergic receptor, muscarinic 2): ISO from CTD PMID:20624991
- Dync1h1 (dynein cytoplasmic 1 heavy chain 1): ISO from ClinVar PMID:10862709
- Prps1 (phosphoribosyl pyrophosphate synthetase 1): ISO from ClinVar
- Mpo (myeloperoxidase): ISO from ClinVar PMID:15108282

Further genes annotated to more specific terms (1):
- Chrna3 (cholinergic receptor nicotinic alpha 3 subunit)

Disease: neurogenic bladder
Dysfunction of the URINARY BLADDER due to disease of the central or peripheral nervous system pathways involved in the control of URINATION. This is often associated with SPINAL CORD DISEASES, but may also be caused by BRAIN DISEASES or PERIPHERAL NERVE DISEASES.
Identifier: DOID:12143
Synonyms: Atonic Neurogenic Bladder; Bladder Neurogenesis; Neurogenic Bladder Disorder; neurogenic bladder disorders; Neurogenic Dysfunction of the Urinary Bladder; neurogenic urinary bladder
Parent terms: is a bladder disease; is a Neurologic Manifestations
Child terms with annotated genes: BLADDER DYSFUNCTION, AUTONOMIC, WITH IMPAIRED PUPILLARY REFLEX AND SECONDARY CAKUT (1)
